Organism: Danio rerio
Source: Gene Ontology annotations
Aspect: biological process
Evidence codes: IBA biological aspect of ancestor

Genes annotated directly (1):
- mtx3 (metaxin 3): involved in, IBA

GO term: protein insertion into mitochondrial outer membrane
The process comprising the insertion of proteins from outside the organelle into the mitochondrial outer membrane, mediated by large outer membrane translocase complexes.
Identifier: GO:0045040
Synonyms: mitochondrial outer membrane protein import; protein import into mitochondrial outer membrane; protein transport into mitochondrial outer membrane
Parent terms: is a outer mitochondrial membrane organization; is a protein insertion into mitochondrial membrane
